# histone H2A kinase activity

Organism: Sus scrofa
Source: Gene Ontology annotations
Aspect: molecular function
Evidence codes: IEA electronic annotation

Catalysis of the transfer of a phosphate group to a histone H2A.

Genes annotated directly (1):
- BUB1 (BUB1 mitotic checkpoint serine/threonine kinase): enables, IEA

Further genes annotated to more specific terms (2):
- DCAF1 (DDB1 and CUL4 associated factor 1)
- RPS6KA5 (ribosomal protein S6 kinase A5)

Identifier: GO:0140995
Parent terms: is a histone kinase activity
Child terms with annotated genes: histone H2AS1 kinase activity (1); histone H2AT120 kinase activity (1)
